Gene set: centriolar satellite
Organism: Homo sapiens
Source: Harmonizome dataset GO Cellular Component Annotations 2015
Set type: cellular component
A small (70-100 nm) cytoplasmic granule that contains a number of centrosomal proteins; centriolar satellites traffic toward microtubule minus ends and are enriched near the centrosome. (Gene Ontology, GO_0034451)
Link: http://amigo.geneontology.org/amigo/term/GO:0034451

Genes (18):
- ALDOB (aldolase, fructose-bisphosphate B)
- BBS4 (Bardet-Biedl syndrome 4)
- BBS9 (Bardet-Biedl syndrome 9)
- C2CD3 (C2 domain containing 3 centriole elongation regulator)
- CEP131 (centrosomal protein 131)
- CEP20 (centrosomal protein 20)
- CEP290 (centrosomal protein 290)
- CFAP263 (cilia and flagella associated protein 263)
- EXOC7 (exocyst complex component 7)
- FLOT1 (flotillin 1)
- HOOK3 (hook microtubule tethering protein 3)
- KRT18 (keratin 18)
- OFD1 (OFD1 centriole and centriolar satellite protein)
- PAX2 (paired box 2)
- PCM1 (pericentriolar material 1)
- PCNT (pericentrin)
- SSX2IP (SSX family member 2 interacting protein)
- ZMYND10 (zinc finger MYND-type containing 10)
